Immunoglobulin G4 related sclerosing disease
Homo sapiens, Enrichr library DisGeNET

Set type: genes associated with a disease
Resource: https://www.disgenet.org

Genes (10):
CD27, CCL18, MS4A1, CD38, CD19, LTF, TNFSF13B, IL10, TGFB1, KRT20
